Organism: Homo sapiens
Source: MSigDB 2026.2.Hs, Human Phenotype Ontology

Members (48):
- RPL10 (ribosomal protein L10)
- COL2A1 (collagen type II alpha 1 chain)
- SLC26A2 (solute carrier family 26 member 2)
- COL1A2 (collagen type I alpha 2 chain)
- ATG7 (autophagy related 7)
- MGAT2 (alpha-1,6-mannosyl-glycoprotein 2-beta-N-acetylglucosaminyltransferase)
- CDH11 (cadherin 11)
- MED12 (mediator complex subunit 12)
- TAF4 (TATA-box binding protein associated factor 4)
- AP1G1 (adaptor related protein complex 1 subunit gamma 1)
- TRA2B (transformer 2 beta homolog)
- ALMS1 (ALMS1 centrosome and basal body associated protein)
- DHRS3 (dehydrogenase/reductase 3)
- PDGFRB (platelet derived growth factor receptor beta)
- LBR (lamin B receptor)
- HYAL1 (hyaluronidase 1)
- ATP6V1B2 (ATPase H+ transporting V1 subunit B2)
- PIEZO2 (piezo type mechanosensitive ion channel component 2)
- SLC35B2 (solute carrier family 35 member B2)
- NIN (ninein)
- SLC13A1 (solute carrier family 13 member 1)
- ASH1L (ASH1 like histone lysine methyltransferase)
- LHX3 (LIM homeobox 3)
- LONP1 (lon peptidase 1, mitochondrial)
- TBC1D24 (TBC1 domain family member 24)
- FGF4 (fibroblast growth factor 4)
- GNB2 (G protein subunit beta 2)
- UNC13A (unc-13 homolog A)
- ROBO3 (roundabout guidance receptor 3)
- RSPRY1 (ring finger and SPRY domain containing 1)
- ROR2 (ROR family WNT receptor 2)
- CLCF1 (cardiotrophin like cytokine factor 1)
- IL6ST (interleukin 6 cytokine family signal transducer)
- IDH1 (isocitrate dehydrogenase (NADP(+)) 1)
- CHRNG (cholinergic receptor nicotinic gamma subunit)
- MYO18B (myosin XVIIIB)
- USP9X (ubiquitin specific peptidase 9 X-linked)
- PAPSS2 (3'-phosphoadenosine 5'-phosphosulfate synthase 2)
- IGBP1 (immunoglobulin binding protein 1)
- HNRNPK (heterogeneous nuclear ribonucleoprotein K)
- PLK4 (polo like kinase 4)
- POP1 (POP1 ribonuclease P/MRP subunit)
- COL6A2 (collagen type VI alpha 2 chain)
- TGFB2 (transforming growth factor beta 2)
- RMP64 (ribonuclease MRP subunit p64)
- GNPTAB (N-acetylglucosamine-1-phosphate transferase subunits alpha and beta)
- CCN6 (cellular communication network factor 6)
- GLIS3 (GLIS family zinc finger 3)

Set: HP_THORACOLUMBAR_SCOLIOSIS
Thoracolumbar scoliosis
Exact source: HP:0002944
